GO term: glucuronoside transmembrane transporter activity
Species: Bos taurus
Database: Gene Ontology annotations
Description: Enables the transfer of a glucuronosides from one side of a membrane to the other. Glucuronosides are any compound formed by combination of glycosidic linkage of a hydroxy compound (e.g. an alcohol or a saccharide) with the anomeric carbon atom of glucuronate.
Identifier: GO:0015164
Synonyms: glucuronide transporter activity
Parent terms: is a carbohydrate derivative transmembrane transporter activity
Aspect: molecular function
Evidence codes: IEA electronic annotation

Genes annotated directly (1):
- ABCC3 (ATP binding cassette subfamily C member 3): enables, IEA
